NONHSAG034359
Homo sapiens, miEAA, NPInter precursor

microRNAs (3):
- hsa-mir-196a-2
- hsa-mir-107
- hsa-mir-6838
